# DNA topoisomerase activity

Organism: Pseudomonas aeruginosa PAO1
Source: Gene Ontology annotations
Aspect: molecular function
Evidence codes: IEA electronic annotation

Catalysis of the transient cleavage and passage of individual DNA strands or double helices through one another, resulting a topological transformation in double-stranded DNA.

Genes annotated directly (3):
- gyrA (DNA gyrase subunit A): enables, IEA
- parC (DNA topoisomerase IV subunit A): enables, IEA
- topA (DNA topoisomerase I): enables, IEA

Further genes annotated to more specific terms (3):
gyrB, parE, pslN

Identifier: GO:0003916
Parent terms: is a nucleic acid conformation isomerase activity; is a catalytic activity, acting on DNA
Child terms with annotated genes: DNA topoisomerase type I (single strand cut, ATP-independent) activity (2); DNA topoisomerase type II (double strand cut, ATP-hydrolyzing) activity (4)
